Gene set: BCKDK
Species: Homo sapiens
Database: Harmonizome dataset Pathway Commons Protein-Protein Interactions
Description: branched chain ketoacid dehydrogenase kinase. The branched-chain alpha-ketoacid dehydrogenase complex (BCKD) is an important regulator of the valine, leucine, and isoleucine catabolic pathways. The protein encoded by this gene is found in the mitochondrion, where it phosphorylates and inactivates BCKD. Several transcript variants encoding different isoforms have been found for this gene. [provided by RefSeq, Dec 2012] (NCBI Entrez Gene Database, 10295)
Link: http://www.ncbi.nlm.nih.gov/gene/10295
Set type: interacting protein
Association: protein-protein associations from low-throughput or high-throughput protein-protein interaction data
Measurement: association by data aggregation

Genes (49):
RANGAP1 NR5A2 DHX30 ZNF768 SART1 STAT3 WDR33 ZMYND11 TRAF4 ZNF362 EPS8 ALPP ZNF687 TSLIG3B OBI1 FAM120C ZSCAN12 H2BC21 RTCA PARP12 ALDH18A1 OGT NEDD8 RSBN1 CENPV
INO80B APP CAB39 ZNF462 ZNF317 TERF2 RREB1 NAA38 ZNF106 UBC STOM SUMO1 CHD2 ADARB2 CAB39L SPTBN1 ZNF174 BCKDHA ARID5B ZNF592 CHD8 PPP1R10 RBAK BEND3
